Disease: Olmsted syndrome 1
Species: Homo sapiens
Database: GenCC gene-disease validity submissions
Identifier: MONDO:0100296

Genes (1):
- TRPV3 (transient receptor potential cation channel subfamily V member 3): strong (autosomal dominant, Labcorp Genetics (formerly Invitae)) PMID:16227106 PMID:22405088; strong (autosomal dominant, G2P) PMID:22405088; strong (autosomal dominant, PanelApp Australia) PMID:22405088 PMID:24452206
